# cellular response to reactive oxygen species

Organism: Candida albicans SC5314
Source: Gene Ontology annotations
Aspect: biological process
Evidence codes: IDA direct assay; IEA electronic annotation; IMP mutant phenotype

Any process that results in a change in state or activity of a cell (in terms of movement, secretion, enzyme production, gene expression, etc.) as a result of a reactive oxygen species stimulus. Reactive oxygen species include singlet oxygen, superoxide, and oxygen free radicals.

Genes annotated directly (10):
- ARF1 (Arf1p): acts upstream of or within, IMP PMID:29603662
- CAP1 (DNA-binding transcription factor): acts upstream of or within, IDA PMID:37750683
- CCP1 (cytochrome-c peroxidase): acts upstream of or within, IMP PMID:29031807
- CHK1 (Chk1p): acts upstream of or within, IMP PMID:39290132
- HAT1 (histone acetyltransferase catalytic subunit): acts upstream of or within, IMP PMID:23075292
- HAT2 (Hat2p): acts upstream of or within, IMP PMID:23075292
- MKC1 (mitogen-activated serine/threonine-protein kinase): acts upstream of or within, IMP PMID:16179009
- RTG1 (Rtg1p): acts upstream of or within, IDA PMID:37769015
- RTG3 (Rtg3p): acts upstream of or within, IDA PMID:37769015
- TRX1 (thioredoxin): acts upstream of or within, IEA

Further genes annotated to more specific terms (13):
TRR1 CAT1 CCS1 TTR1 GLR1 SOD4 TSA1 SOD6 GPX31 SOD5 SOD1 TSA1B SOD3

Identifier: GO:0034614
Synonyms: cellular response to active oxygen species; cellular response to AOS; cellular response to reactive oxidative species; cellular response to reactive oxygen intermediate; cellular response to ROI; cellular response to ROS
Parent terms: is a response to reactive oxygen species; is a cellular response to oxidative stress; is a cellular response to oxygen-containing compound
Child terms with annotated genes: cellular response to hydrogen peroxide (5); cellular response to oxygen radical (8)
